Gene set: LINC01684
Species: Homo sapiens
Database: Enrichr library lncHUB lncRNA Co-Expression
Set type: genes whose expression correlates most with the named gene across public RNA-seq samples
Resource: https://amp.pharm.mssm.edu/lnchub/

Genes (100):
ADGRE2 ANKRD44 ARHGAP9 ARRDC5 ATG16L2 ATP6V0A2 ATP8B4 BIN2 BTBD18 BTK C11orf21 CARD8 CCDC200 CD33 CD69 CD84 CD96 CDK6 CELF2 CERKL CHST12 CNTRL DENND3 DOCK2 DOCK8
EBLN2 FAM186B FAM78A FLI1 FLT3 FMNL1 GAB3 GAPT GCSAML GOLGA8H GOLGA8K GOLGA8N GOLGA8O GOLGA8Q GOLGA8R GOLGA8T GPR174 HACD4 HEMGN HSF5 HSH2D HTR1F IKZF1 INPP5D ITGA4
KMT2A LAT2 LCP2 LYL1 MACROH2A1 MIS18BP1 MPHOSPH9 MYCBP2 MYO1F NCKAP1L NFE2 NLRC3 NPIPB8 NPIPB9 NUTM2G OGT OR13D1 OR2AK2 OR2L2 OR2L3 OR2L5 OR52H1 PARVG PDE7A PIK3CG
PIK3R6 PIKFYVE PLCB2 PRAM1 PRKCB PTPRC RAB37 RASGRP2 RGS18 S100PBP S100Z SEC31B SEPTIN6 SPDYE8 SPDYE9 SPN TEC TEX52 TMEM106A TMEM71 TSPAN32 TSSK4 TTC24 USP15 WDFY2
